Organism: Mus musculus
Source: miEAA, GO Annotations indirect mature

microRNAs (70):
mmu-let-7b-5p, mmu-let-7e-5p, mmu-miR-106a-5p, mmu-miR-1195, mmu-miR-124-3p, mmu-miR-125b-5p, mmu-miR-126a-3p, mmu-miR-129-5p, mmu-miR-135a-5p, mmu-miR-139-5p, mmu-miR-145a-5p, mmu-miR-146a-5p, mmu-miR-149-5p, mmu-miR-150-5p, mmu-miR-155-5p, mmu-miR-15a-5p, mmu-miR-16-5p, mmu-miR-17-3p, mmu-miR-17-5p, mmu-miR-19b-3p, mmu-miR-1a-3p, mmu-miR-200a-3p, mmu-miR-200b-3p, mmu-miR-206-3p, mmu-miR-20a-5p,
mmu-miR-20b-5p, mmu-miR-296-5p, mmu-miR-297a-5p, mmu-miR-29b-3p, mmu-miR-301b-3p, mmu-miR-3082-5p, mmu-miR-3088-3p, mmu-miR-3089-5p, mmu-miR-30a-5p, mmu-miR-30c-5p, mmu-miR-30e-5p, mmu-miR-3113-5p, mmu-miR-329-3p, mmu-miR-33-5p, mmu-miR-338-5p, mmu-miR-339-5p, mmu-miR-340-5p, mmu-miR-34b-5p, mmu-miR-362-3p, mmu-miR-381-3p, mmu-miR-433-3p, mmu-miR-466d-5p, mmu-miR-466f-3p, mmu-miR-466i-3p, mmu-miR-466i-5p,
mmu-miR-466k, mmu-miR-466l-5p, mmu-miR-467f, mmu-miR-499-5p, mmu-miR-503-5p, mmu-miR-504-5p, mmu-miR-5101, mmu-miR-511-3p, mmu-miR-539-3p, mmu-miR-541-5p, mmu-miR-654-3p, mmu-miR-669g, mmu-miR-694, mmu-miR-742-3p, mmu-miR-758-3p, mmu-miR-7b-5p, mmu-miR-804, mmu-miR-9-5p, mmu-miR-93-5p, mmu-miR-96-3p

microRNA set: positive regulation of phosphorylation (GO:0042327)
